ZILEUTON
Homo sapiens, Probes & Drugs

Targets (12):
- ALOX12 (arachidonate 12-lipoxygenase, 12S type): biochemical pActivity 4.26
- ALOX15 (arachidonate 15-lipoxygenase): biochemical pActivity 5.6
- ALOX5 (arachidonate 5-lipoxygenase): inhibitor; biochemical pActivity 6.4; cellular pActivity 6.0; drug target
- ALOX5AP (arachidonate 5-lipoxygenase activating protein): biochemical pActivity 5.66
- EPHX2 (epoxide hydrolase 2): biochemical pActivity 6.23
- GAA (alpha glucosidase): biochemical pActivity 4.9
- LMNA (lamin A/C): biochemical pActivity 6.65
- LOX (lysyl oxidase): biochemical pActivity 5.46
- LTA4H (leukotriene A4 hydrolase): biochemical pActivity 6.07
- LTB4R (leukotriene B4 receptor): biochemical pActivity 6.38
- PTGES (prostaglandin E synthase): biochemical pActivity 6.22
- PTGS2 (prostaglandin-endoperoxide synthase 2): biochemical pActivity 4.84
